microRNA set: GO0032926 negative regulation of activin receptor signaling pathway
Species: Mus musculus
Database: miEAA, miRWalk GO mature

microRNAs (11):
mmu-miR-34b-5p, mmu-miR-124-3p, mmu-miR-297a-5p, mmu-miR-15a-5p, mmu-miR-758-3p, mmu-miR-340-5p, mmu-miR-17-5p, mmu-miR-30e-5p, mmu-miR-19b-3p, mmu-miR-301b-3p, mmu-miR-181a-5p
